GO term: axon hillock
Species: Macaca mulatta
Database: Gene Ontology annotations
Description: Portion of the neuronal cell soma from which the axon originates.
Identifier: GO:0043203
Parent terms: is a cellular anatomical structure; part of axon; part of neuronal cell body
Aspect: cellular component
Evidence codes: IBA biological aspect of ancestor; IEA electronic annotation

Genes annotated directly (4):
- PRKCZ (protein kinase C zeta): located in, IEA
- NDEL1 (nudE neurodevelopment protein 1 like 1): located in, IEA
- TPX2 (TPX2 microtubule nucleation factor): located in, IEA
- MAP2 (microtubule associated protein 2): is active in, IBA | located in, IEA
